Phenotype: Raynaud phenomenon
Species: Homo sapiens
Database: Human Phenotype Ontology gene annotations
Identifier: HP:0030880
Synonyms: Raynaud's phenomenon
Parent terms: is a Abnormal arterial physiology

Genes with this phenotype in their diseases (60):
- ACP5 (acid phosphatase 5, tartrate resistant): Spondyloenchondrodysplasia with immune dysregulation (OMIM:607944, 6/51); Spondyloenchondrodysplasia (ORPHA:1855, occasional)
- ADA2 (adenosine deaminase 2): Sneddon syndrome (ORPHA:820, occasional); deficiency of adenosine deaminase 2 (OMIM:615688, 12/19)
- ADAR (adenosine deaminase RNA specific): Aicardi-Goutières syndrome (ORPHA:51, occasional)
- AGXT (alanine--glyoxylate aminotransferase): primary hyperoxaluria type 1 (OMIM:259900)
- APOLD1 (apolipoprotein L domain containing 1): bleeding disorder, vascular-type (OMIM:620715, 2/3)
- BANK1 (B cell scaffold protein with ankyrin repeats 1): Systemic lupus erythematosus (ORPHA:536, frequent)
- BLK (BLK proto-oncogene, Src family tyrosine kinase): Systemic lupus erythematosus (ORPHA:536, frequent)
- C4A (complement C4A (Chido/Rodgers blood group)): Systemic lupus erythematosus (ORPHA:536, frequent)
- C4B (complement C4B (Chido/Rodgers blood group)): Systemic lupus erythematosus (ORPHA:536, frequent)
- CLCNKB (chloride voltage-gated channel Kb): Gitelman syndrome (ORPHA:358, very rare)
- COL4A1 (collagen type IV alpha 1 chain): HANAC syndrome (ORPHA:73229, occasional); autosomal dominant familial hematuria-retinal arteriolar tortuosity-contractures syndrome (OMIM:611773, 6/14)
- COQ2 (coenzyme Q2, polyprenyltransferase): Multiple system atrophy, cerebellar type (ORPHA:227510, frequent); Multiple system atrophy, parkinsonian type (ORPHA:98933, frequent)
- CR2 (complement C3d receptor 2): Systemic lupus erythematosus (ORPHA:536, frequent)
- CTLA4 (cytotoxic T-lymphocyte associated protein 4): Systemic lupus erythematosus (ORPHA:536, frequent)
- DNASE1 (deoxyribonuclease 1): Systemic lupus erythematosus (ORPHA:536, frequent); systemic lupus erythematosus (OMIM:152700, 4/57)
- ETS1 (ETS proto-oncogene 1, transcription factor): Systemic lupus erythematosus (ORPHA:536, frequent)
- FCGR2A (Fc gamma receptor IIa): systemic lupus erythematosus (OMIM:152700, 4/57)
- FCGR2B (Fc gamma receptor IIb): Systemic lupus erythematosus (ORPHA:536, frequent); systemic lupus erythematosus (OMIM:152700, 4/57)
- FCGR3B (Fc gamma receptor IIIb): Systemic lupus erythematosus (ORPHA:536, frequent)
- FEM1B (fem-1 homolog B): neurodevelopmental disorder with behavioral, ear, and skeletal abnormalities (OMIM:621263, 2/2)
- FLNA (filamin A): Melnick-Needles syndrome (OMIM:309350, 1/1)
- FLT3LG (fms related receptor tyrosine kinase 3 ligand): immunodeficiency 125 (OMIM:620926, 1/3)
- GUCY1A1 (guanylate cyclase 1 soluble subunit alpha 1): Moyamoya disease with early-onset achalasia (OMIM:615750, 2/4); Moyamoya disease with early-onset achalasia (ORPHA:401945, occasional)
- HLA-DRB1 (major histocompatibility complex, class II, DR beta 1): Systemic lupus erythematosus (ORPHA:536, frequent)
- HRAS (HRas proto-oncogene, GTPase): Phakomatosis pigmentokeratotica (ORPHA:2874, very rare)
- IFIH1 (interferon induced with helicase C domain 1): Aicardi-Goutières syndrome (ORPHA:51, occasional)
- IGHG1 (immunoglobulin heavy constant gamma 1 (G1m marker)): Systemic lupus erythematosus (ORPHA:536, frequent)
- IL10 (interleukin 10): Systemic lupus erythematosus (ORPHA:536, frequent)
- IRAK1 (interleukin 1 receptor associated kinase 1): Pediatric systemic lupus erythematosus (ORPHA:93552, very rare); Systemic lupus erythematosus (ORPHA:536, frequent)
- IRF5 (interferon regulatory factor 5): Systemic lupus erythematosus (ORPHA:536, frequent)
- ITGAM (integrin subunit alpha M): Systemic lupus erythematosus (ORPHA:536, frequent)
- JAZF1 (JAZF zinc finger 1): Systemic lupus erythematosus (ORPHA:536, frequent)
- KIAA0319L (KIAA0319 like): Systemic lupus erythematosus (ORPHA:536, frequent)
- LBR (lamin B receptor): Reynolds Syndrome (OMIM:613471, 1/1)
- LMNA (lamin A/C): Hutchinson-Gilford progeria syndrome (ORPHA:740, occasional)
- LSM11 (LSM11, U7 small nuclear RNA associated): Aicardi-Goutières syndrome (ORPHA:51, occasional)
- MECP2 (methyl-CpG binding protein 2): Systemic lupus erythematosus (ORPHA:536, frequent)
- NOTCH3 (notch receptor 3): autosomal recessive cerebral arteriopathy with subcortical infarcts and leukoencephalopathy 1 (OMIM:621295, 1/15)
- PDCD1 (programmed cell death 1): Systemic lupus erythematosus (ORPHA:536, frequent)
- PTPN22 (protein tyrosine phosphatase non-receptor type 22): Systemic lupus erythematosus (ORPHA:536, frequent)
- PXK (PX domain containing serine/threonine kinase like): Systemic lupus erythematosus (ORPHA:536, frequent)
- RNASEH2A (ribonuclease H2 subunit A): Aicardi-Goutières syndrome (ORPHA:51, occasional)
- RNASEH2B (ribonuclease H2 subunit B): Aicardi-Goutières syndrome (ORPHA:51, occasional)
- RNASEH2C (ribonuclease H2 subunit C): Aicardi-Goutières syndrome (ORPHA:51, occasional)
- RNF125 (ring finger protein 125): Tenorio syndrome (OMIM:616260, 2/6)
- RNU7-1 (RNA, U7 small nuclear 1): Aicardi-Goutières syndrome (ORPHA:51, occasional)
- SAMHD1 (SAM and HD domain containing deoxynucleoside triphosphate triphosphohydrolase 1): Aicardi-Goutières syndrome (ORPHA:51, occasional)
- SAT1 (spermidine/spermine N1-acetyltransferase 1): Pediatric systemic lupus erythematosus (ORPHA:93552, very rare)
- SEC61A1 (SEC61 translocon subunit alpha 1): immunodeficiency, common variable, 15 (OMIM:620670, 2/11)
- SLC12A3 (solute carrier family 12 member 3): Gitelman syndrome (ORPHA:358, very rare)
- SPP1 (secreted phosphoprotein 1): Pediatric systemic lupus erythematosus (ORPHA:93552, very rare); Systemic lupus erythematosus (ORPHA:536, frequent)
- STAT4 (signal transducer and activator of transcription 4): Pediatric systemic lupus erythematosus (ORPHA:93552, very rare); Systemic lupus erythematosus (ORPHA:536, frequent)
- STING1 (stimulator of interferon response cGAMP interactor 1): STING-associated vasculopathy with onset in infancy (OMIM:615934, 4/4)
- TLR7 (toll like receptor 7): systemic lupus erythematosus 17 (OMIM:301080, 1/3); Systemic lupus erythematosus (ORPHA:536, frequent)
- TNFAIP3 (TNF alpha induced protein 3): Systemic lupus erythematosus (ORPHA:536, frequent)
- TNFSF4 (TNF superfamily member 4): Systemic lupus erythematosus (ORPHA:536, frequent)
- TNIP1 (TNFAIP3 interacting protein 1): Systemic lupus erythematosus (ORPHA:536, frequent)
- TREX1 (three prime repair exonuclease 1): retinal vasculopathy with cerebral leukoencephalopathy and systemic manifestations (OMIM:192315, 31/73); Systemic lupus erythematosus (ORPHA:536, frequent); Retinal vasculopathy with cerebral leukoencephalopathy and systemic manifestations (ORPHA:247691, very frequent); 2 more
- UBE2L3 (ubiquitin conjugating enzyme E2 L3): Systemic lupus erythematosus (ORPHA:536, frequent)
- ZMPSTE24 (zinc metallopeptidase STE24): Hutchinson-Gilford progeria syndrome (ORPHA:740, occasional)

Genes in whose patients this phenotype was looked for and not seen (2):
- NOS3 (nitric oxide synthase 3): Moyamoya Disease 8 (OMIM:621469, 0/2)
- TREX1 : chilblain lupus 1 (OMIM:610448, 0/3)
